microRNA set: ZNF48
Species: Homo sapiens
Database: miEAA, NPInter mature

microRNAs (17):
hsa-miR-1228-3p, hsa-miR-1260a, hsa-miR-1260b, hsa-miR-1306-3p, hsa-miR-204-5p, hsa-miR-211-5p, hsa-miR-2276-3p, hsa-miR-26a-1-3p, hsa-miR-26a-2-3p, hsa-miR-4285, hsa-miR-4287, hsa-miR-532-3p, hsa-miR-629-3p, hsa-miR-766-3p, hsa-miR-877-3p, hsa-miR-9-3p, hsa-miR-942-5p
